PMC6797775-41398 2019 596 MOESM2 ESM.xlsx-ST6-SZ2 DOWN
Homo sapiens, Enrichr library Rummagene signatures

Study: PMC6797775
Set type: gene sets mined from supplementary tables of open-access papers
Resource: https://rummagene.com/

Labelled down (13):
- AKT1 (AKT serine/threonine kinase 1)
- BMP1 (bone morphogenetic protein 1)
- CD1D (CD1d molecule)
- FGF8 (fibroblast growth factor 8)
- GDF6 (growth differentiation factor 6)
- IL1R1 (interleukin 1 receptor type 1)
- INHA (inhibin subunit alpha)
- JAG2 (jagged canonical Notch ligand 2)
- NFATC4 (nuclear factor of activated T cells 4)
- NR2F6 (nuclear receptor subfamily 2 group F member 6)
- PLAU (plasminogen activator, urokinase)
- PTGDS (prostaglandin D2 synthase)
- RAC3 (Rac family small GTPase 3)
